Organism: Homo sapiens
Source: GenCC gene-disease validity submissions

Genes (1):
- USP25 (ubiquitin specific peptidase 25): moderate (autosomal dominant, PanelApp Australia) PMID:38875478

Disease: epilepsy, idiopathic generalized, susceptibility to, 19
Identifier: MONDO:0976128
